# hydrolase activity, hydrolyzing O-glycosyl compounds

Organism: Homo sapiens
Source: Gene Ontology annotations
Aspect: molecular function
Evidence codes: IBA biological aspect of ancestor; IDA direct assay; IEA electronic annotation; TAS traceable author statement

Catalysis of the hydrolysis of any O-glycosyl bond.

Genes annotated directly (3):
- CHIT1 (chitinase 1): enables, TAS; IEA
- ADPRS (ADP-ribosylserine hydrolase): enables, IDA PMID:30045870
- ABHD10 (abhydrolase domain containing 10, depalmitoylase): enables, IDA (has input mycophenolic acid; part of xenobiotic metabolic process; occurs in liver) PMID:22294686; TAS; IBA

Genes annotated directly: enables, IEA (30):
GNE, GANAB, GUSB, NAGA, GUSBP11, GBE1, MANBA, IDUA, HEXB, HEXA, CTBS, GANC, GLB1L, CHIA, GBA3, MYORG, GLB1, MGAM2, GLA, LCT, GBA2, GLB1L3, LCTL, KLB, GAA,
SI, GLB1L2, KL, MGAM, HEXD

Further genes annotated to more specific terms (58):
- GBA1 (glucosylceramidase beta 1)
- PARG (poly(ADP-ribose) glycohydrolase)
- MAN2C1 (mannosidase alpha class 2C member 1)
- CEMIP (cell migration inducing hyaluronidase 1)
- NAGPA (N-acetylglucosamine-1-phosphodiester alpha-N-acetylglucosaminidase)
- HYAL4 (hyaluronidase 4)
- LALBA (lactalbumin alpha)
- LYG2 (lysozyme g2)
- LYZL6 (lysozyme like 6)
- SPAM1 (sperm adhesion molecule 1)
- HYAL3 (hyaluronidase 3)
- LYZ (lysozyme)
- OGA (O-GlcNAcase)
- LYZL2 (lysozyme like 2)
- EDEM1 (ER degradation enhancing alpha-mannosidase like protein 1)
- HYAL2 (hyaluronidase 2)
- NEU2 (neuraminidase 2)
- MAN1C1 (mannosidase alpha class 1C member 1)
- AGL (amylo-alpha-1,6-glucosidase and 4-alpha-glucanotransferase)
- LYZL1 (lysozyme like 1)
- EDEM3 (ER degradation enhancing alpha-mannosidase like protein 3)
- MAN2B2 (mannosidase alpha class 2B member 2)
- MOGS (mannosyl-oligosaccharide glucosidase)
- AMY2A (amylase alpha 2A)
- MAN1B1 (mannosidase alpha class 1B member 1)
- OTOGL (otogelin like)
- MANEAL (mannosidase endo-alpha like)
- MAN1A2 (mannosidase alpha class 1A member 2)
- HPSE (heparanase)
- OTOG (otogelin)
- TREH (trehalase)
- HPSE2 (heparanase 2 (inactive))
- MAN2A2 (mannosidase alpha class 2A member 2)
- MAN2A1 (mannosidase alpha class 2A member 1)
- NEU1 (neuraminidase 1)
- EDEM2 (ER degradation enhancing alpha-mannosidase like protein 2)
- LYG1 (lysozyme g1)
- OVGP1 (oviductal glycoprotein 1)
- FUCA2 (alpha-L-fucosidase 2)
- ENGASE (endo-beta-N-acetylglucosaminidase)
- FUCA1 (alpha-L-fucosidase 1)
- AMY1C (amylase alpha 1C)
- AMY2B (amylase alpha 2B)
- HYAL1 (hyaluronidase 1)
- SPACA5 (sperm acrosome associated 5)
- NEU4 (neuraminidase 4)
- MANEA (mannosidase endo-alpha)
- PGGHG (protein-glucosylgalactosylhydroxylysine glucosidase)
- CEMIP2 (cell migration inducing hyaluronidase 2)
- MAN1A1 (mannosidase alpha class 1A member 1)
- AMY1A (amylase alpha 1A)
- NEU3 (neuraminidase 3)
- NAGLU (N-acetyl-alpha-glucosaminidase)
- AMY1B (amylase alpha 1B)
- LYZL4 (lysozyme like 4)
- GALC (galactosylceramidase)
- GM2A (ganglioside GM2 activator)
- MAN2B1 (mannosidase alpha class 2B member 1)

Identifier: GO:0004553
Synonyms: O-glucosyl hydrolase activity
Parent terms: is a hydrolase activity, acting on glycosyl bonds
Child terms with annotated genes: lactase activity (1); lysozyme activity (9); L-iduronidase activity (1); beta-fructofuranosidase activity (1); chitinase activity (4); poly(ADP-ribose) glycohydrolase activity (2); mannosidase activity (15); galactosidase activity (8); glucosidase activity (14); trehalase activity (1); fucosidase activity (2); hexosaminidase activity (15); amylase activity (6); alpha-sialidase activity (4); glycosylceramidase activity (5); heparanase activity (2); mannosyl-glycoprotein endo-beta-N-acetylglucosaminidase activity (1); alpha-L-arabinofuranosidase activity (2); glucuronidase activity (6); [protein]-3-O-(N-acetyl-D-glucosaminyl)-L-serine/L-threonine O-N-acetyl-alpha-D-glucosaminase activity (1); phlorizin hydrolase activity (1)
